# GTP-dependent protein binding (GO:0030742)

Organism: Homo sapiens
Source: miEAA, GO Annotations indirect mature

microRNAs (414):
hsa-let-7b-5p hsa-let-7c-5p hsa-miR-1-3p hsa-miR-101-3p hsa-miR-106a-5p hsa-miR-106b-5p hsa-miR-1185-5p hsa-miR-1205 hsa-miR-1227-3p hsa-miR-1228-3p hsa-miR-122b-3p hsa-miR-1233-5p hsa-miR-1236-5p hsa-miR-124-3p hsa-miR-1265 hsa-miR-1270 hsa-miR-1273h-5p hsa-miR-1277-5p hsa-miR-1285-5p hsa-miR-1287-5p hsa-miR-1293 hsa-miR-1295b-3p hsa-miR-1305 hsa-miR-130a-3p hsa-miR-130b-3p
hsa-miR-130b-5p hsa-miR-132-3p hsa-miR-1343-5p hsa-miR-142-5p hsa-miR-144-3p hsa-miR-145-5p hsa-miR-148a-3p hsa-miR-148b-3p hsa-miR-149-3p hsa-miR-150-5p hsa-miR-152-3p hsa-miR-154-5p hsa-miR-155-5p hsa-miR-16-2-3p hsa-miR-17-5p hsa-miR-181a-2-3p hsa-miR-181c-3p hsa-miR-182-5p hsa-miR-183-5p hsa-miR-185-3p hsa-miR-185-5p hsa-miR-186-5p hsa-miR-188-3p hsa-miR-1909-3p hsa-miR-190a-3p
hsa-miR-1910-3p hsa-miR-192-3p hsa-miR-192-5p hsa-miR-193a-3p hsa-miR-193b-3p hsa-miR-195-3p hsa-miR-198 hsa-miR-19a-3p hsa-miR-19a-5p hsa-miR-19b-1-5p hsa-miR-19b-2-5p hsa-miR-19b-3p hsa-miR-204-5p hsa-miR-2052 hsa-miR-20a-5p hsa-miR-20b-5p hsa-miR-21-3p hsa-miR-21-5p hsa-miR-211-5p hsa-miR-2116-3p hsa-miR-2116-5p hsa-miR-212-3p hsa-miR-214-3p hsa-miR-22-3p hsa-miR-22-5p
hsa-miR-221-3p hsa-miR-2276-3p hsa-miR-2392 hsa-miR-23b-3p hsa-miR-25-3p hsa-miR-2681-3p hsa-miR-2681-5p hsa-miR-26b-5p hsa-miR-27a-3p hsa-miR-27b-3p hsa-miR-299-3p hsa-miR-301a-3p hsa-miR-301b-3p hsa-miR-302b-5p hsa-miR-302d-5p hsa-miR-302f hsa-miR-3064-3p hsa-miR-30a-5p hsa-miR-30b-3p hsa-miR-30c-1-3p hsa-miR-30c-2-3p hsa-miR-31-5p hsa-miR-3117-3p hsa-miR-3120-3p hsa-miR-3122
hsa-miR-3125 hsa-miR-3133 hsa-miR-3135b hsa-miR-3150a-5p hsa-miR-3150b-5p hsa-miR-3152-3p hsa-miR-3152-5p hsa-miR-3165 hsa-miR-3169 hsa-miR-3187-3p hsa-miR-3190-5p hsa-miR-3194-5p hsa-miR-335-5p hsa-miR-339-5p hsa-miR-340-3p hsa-miR-340-5p hsa-miR-342-3p hsa-miR-3605-5p hsa-miR-3609 hsa-miR-3616-5p hsa-miR-3622b-5p hsa-miR-363-5p hsa-miR-3650 hsa-miR-3652 hsa-miR-3664-5p
hsa-miR-3666 hsa-miR-3675-5p hsa-miR-3679-5p hsa-miR-3689a-3p hsa-miR-3689b-3p hsa-miR-3689c hsa-miR-369-3p hsa-miR-3714 hsa-miR-374a-5p hsa-miR-374b-5p hsa-miR-375-3p hsa-miR-379-3p hsa-miR-383-3p hsa-miR-3913-5p hsa-miR-3914 hsa-miR-3916 hsa-miR-3919 hsa-miR-3924 hsa-miR-3927-5p hsa-miR-3945 hsa-miR-3977 hsa-miR-411-3p hsa-miR-421 hsa-miR-4252 hsa-miR-4261
hsa-miR-4267 hsa-miR-4268 hsa-miR-4272 hsa-miR-4273 hsa-miR-4275 hsa-miR-4283 hsa-miR-4287 hsa-miR-4293 hsa-miR-4295 hsa-miR-4300 hsa-miR-4306 hsa-miR-4310 hsa-miR-4418 hsa-miR-4430 hsa-miR-4431 hsa-miR-4432 hsa-miR-4433b-5p hsa-miR-4436a hsa-miR-4443 hsa-miR-4453 hsa-miR-4455 hsa-miR-4476 hsa-miR-4483 hsa-miR-4487 hsa-miR-4489
hsa-miR-4491 hsa-miR-4496 hsa-miR-4505 hsa-miR-450a-1-3p hsa-miR-4510 hsa-miR-4520-2-3p hsa-miR-4522 hsa-miR-4529-5p hsa-miR-4531 hsa-miR-4536-5p hsa-miR-4538 hsa-miR-454-3p hsa-miR-4644 hsa-miR-4646-3p hsa-miR-4648 hsa-miR-4654 hsa-miR-4656 hsa-miR-4657 hsa-miR-4677-5p hsa-miR-4680-5p hsa-miR-4681 hsa-miR-4683 hsa-miR-4684-5p hsa-miR-4685-3p hsa-miR-4685-5p
hsa-miR-4693-3p hsa-miR-4697-3p hsa-miR-4698 hsa-miR-4709-5p hsa-miR-4713-5p hsa-miR-4728-5p hsa-miR-4731-5p hsa-miR-4742-5p hsa-miR-4744 hsa-miR-4747-3p hsa-miR-4747-5p hsa-miR-4756-3p hsa-miR-4759 hsa-miR-4761-5p hsa-miR-4764-5p hsa-miR-4765 hsa-miR-4769-5p hsa-miR-4774-3p hsa-miR-4795-5p hsa-miR-4796-3p hsa-miR-4802-5p hsa-miR-483-3p hsa-miR-484 hsa-miR-486-3p hsa-miR-5000-3p
hsa-miR-5011-5p hsa-miR-506-5p hsa-miR-509-3-5p hsa-miR-509-3p hsa-miR-509-5p hsa-miR-513a-5p hsa-miR-516b-5p hsa-miR-518c-5p hsa-miR-5192 hsa-miR-5196-5p hsa-miR-5197-3p hsa-miR-519a-3p hsa-miR-519b-3p hsa-miR-519c-3p hsa-miR-519d-3p hsa-miR-526b-3p hsa-miR-532-3p hsa-miR-539-5p hsa-miR-545-3p hsa-miR-545-5p hsa-miR-548a-5p hsa-miR-548aa hsa-miR-548ab hsa-miR-548ac hsa-miR-548ad-5p
hsa-miR-548ae-5p hsa-miR-548ah-5p hsa-miR-548ak hsa-miR-548am-5p hsa-miR-548an hsa-miR-548ap-3p hsa-miR-548ap-5p hsa-miR-548aq-5p hsa-miR-548ar-5p hsa-miR-548as-5p hsa-miR-548au-5p hsa-miR-548av-3p hsa-miR-548av-5p hsa-miR-548ay-5p hsa-miR-548b-5p hsa-miR-548bb-3p hsa-miR-548bb-5p hsa-miR-548c-3p hsa-miR-548c-5p hsa-miR-548d-3p hsa-miR-548d-5p hsa-miR-548h-3p hsa-miR-548h-5p hsa-miR-548i hsa-miR-548j-5p
hsa-miR-548k hsa-miR-548l hsa-miR-548o-5p hsa-miR-548p hsa-miR-548t-3p hsa-miR-548w hsa-miR-548y hsa-miR-548z hsa-miR-552-3p hsa-miR-5579-3p hsa-miR-5586-3p hsa-miR-5589-5p hsa-miR-559 hsa-miR-5590-3p hsa-miR-5591-5p hsa-miR-5681a hsa-miR-5682 hsa-miR-5692b hsa-miR-5692c hsa-miR-571 hsa-miR-573 hsa-miR-574-5p hsa-miR-576-3p hsa-miR-5787 hsa-miR-582-5p
hsa-miR-583 hsa-miR-585-5p hsa-miR-595 hsa-miR-605-3p hsa-miR-6069 hsa-miR-609 hsa-miR-6124 hsa-miR-6127 hsa-miR-6129 hsa-miR-6130 hsa-miR-6132 hsa-miR-6133 hsa-miR-6134 hsa-miR-615-3p hsa-miR-620 hsa-miR-622 hsa-miR-627-3p hsa-miR-629-3p hsa-miR-6507-3p hsa-miR-6507-5p hsa-miR-6509-3p hsa-miR-6511a-5p hsa-miR-6512-5p hsa-miR-6513-5p hsa-miR-6514-3p
hsa-miR-6514-5p hsa-miR-6515-5p hsa-miR-6516-3p hsa-miR-652-3p hsa-miR-653-3p hsa-miR-6722-3p hsa-miR-6722-5p hsa-miR-6726-5p hsa-miR-6736-3p hsa-miR-6739-3p hsa-miR-6745 hsa-miR-6748-5p hsa-miR-6749-3p hsa-miR-6756-5p hsa-miR-6758-5p hsa-miR-6760-5p hsa-miR-6766-5p hsa-miR-6769a-5p hsa-miR-6769b-5p hsa-miR-6771-3p hsa-miR-6772-5p hsa-miR-6776-5p hsa-miR-6778-5p hsa-miR-6779-5p hsa-miR-6780a-5p
hsa-miR-6785-5p hsa-miR-6788-5p hsa-miR-6796-3p hsa-miR-6799-5p hsa-miR-6800-3p hsa-miR-6809-5p hsa-miR-6826-5p hsa-miR-6827-3p hsa-miR-6836-5p hsa-miR-6837-5p hsa-miR-6842-3p hsa-miR-6847-3p hsa-miR-6849-3p hsa-miR-6856-5p hsa-miR-6858-3p hsa-miR-6859-5p hsa-miR-6867-3p hsa-miR-6867-5p hsa-miR-6869-5p hsa-miR-6873-5p hsa-miR-6876-5p hsa-miR-6878-5p hsa-miR-6881-3p hsa-miR-6882-3p hsa-miR-6883-5p
hsa-miR-6894-3p hsa-miR-6894-5p hsa-miR-7-5p hsa-miR-7113-5p hsa-miR-7151-5p hsa-miR-7154-3p hsa-miR-7156-5p hsa-miR-7157-5p hsa-miR-7160-5p hsa-miR-759 hsa-miR-760 hsa-miR-764 hsa-miR-765 hsa-miR-766-3p hsa-miR-766-5p hsa-miR-7847-3p hsa-miR-7849-3p hsa-miR-7977 hsa-miR-8054 hsa-miR-8057 hsa-miR-8065 hsa-miR-8076 hsa-miR-8080 hsa-miR-8083 hsa-miR-873-5p
hsa-miR-877-3p hsa-miR-887-5p hsa-miR-9-5p hsa-miR-920 hsa-miR-92a-3p hsa-miR-92b-3p hsa-miR-93-3p hsa-miR-93-5p hsa-miR-939-5p hsa-miR-940 hsa-miR-95-5p hsa-miR-9500 hsa-miR-96-3p hsa-miR-96-5p
